Organism: Bacillus subtilis 168
Source: iModulonDB, dataset modulome
Method: independent component analysis of an RNA expression compendium
Expression variance explained: 2.17%

Member genes:
- ybdO (BSU_02050): unknown [Function unknown]
- tlpC (BSU_03440): methyl-accepting chemotaxis protein [Cell motility]
- yfmT (BSU_07350): vanillin dehydrogenase
- yfmS (BSU_07360): soluble chemotaxis receptor [Cell motility]
- lytF (BSU_09370): gamma-D-glutamate-meso-diaminopimelate muropeptidase (major autolysin) [Cell wall/membrane/envelope biogenesis]
- hemAT (BSU_10380): haem-based aerotactic transducer [Cell motility]
- cwlQ (BSU_11570): bifunctional enzyme with muramidase and [Cell wall/membrane/envelope biogenesis]
- yjcP (BSU_11940): unknown [Function unknown]
- yjcQ (BSU_11950): unknown
- yjfA (BSU_12110): unknown [Function unknown]
- yjfB (BSU_12120): unknown [Function unknown]
- dgcW (BSU_13420): diguanylate cyclase and potential phosphodiesterase [Signal transduction]
- motB (BSU_13680): flagellar stator subunit [Cell motility]
- motA (BSU_13690): flagellar stator subunit [Cell motility]
- mcpC (BSU_13950): methyl-accepting chemotaxis protein
- cheV (BSU_14010): CheA modulator [Signal transduction]
- sivC (BSU_15960): inhibitor of entry into sporulation
- rnhB (BSU_16060): RNase HII [Replication, recombination and repair]
- ylqG (BSU_16070): unknown [Function unknown]
- flgE (BSU_16290): flagellar hook protein [Cell motility]
- fliM (BSU_16310): flagellar motor switch protein [Cell motility]
- flhA (BSU_16390): part of the flagellar type III export apparatus [Cell motility]
- flhG (BSU_16410): GTPase activating protein [Cell cycle control and cell division]
- cheA (BSU_16430): two-component sensor kinase [Cell motility]
- cheW (BSU_16440): CheA modulator [Cell motility]
- cheC (BSU_16450): [[protein|2F0495C7EAB81BDB1F3181677C555537BD2A972F]]-P phosphatase [Cell motility]
- cheD (BSU_16460): protein deaminase, [[protein|DC9B5446484E42F46EB2B0541192D7D8B4B3AC8F]] activity modulator [Cell motility]
- yoaH (BSU_18610): membrane-bound chemotaxis receptor [Cell motility]
- yoyG (BSU_19749): unknown
- cgeE (BSU_19750): unknown
- cgeD (BSU_19760): unknown [Cell wall/membrane/envelope biogenesis]
- yorN (BSU_20320): unknown
- yonS (BSU_21010): unknown
- yonP (BSU_21030): unknown
- yomK (BSU_21330): unknown
- yolB (BSU_21530): unknown
- yolA (BSU_21540): unknown
- degR (BSU_21940): positive effector of [[protein|D343D2096664A972026D911E7A17A35C7B1CD1C9]]-phosphate stability
- efp (BSU_24450): elongation factor P [Translation, ribosomal structure and biogenesis]
- yqbG (BSU_26120): unknown [Function unknown]
- yqaR (BSU_26210): unknown
- yscB (BSU_28890): unknown
- tlpB (BSU_31230): methyl-accepting chemotaxis protein
- mcpA (BSU_31240): methyl-accepting chemotaxis protein
- tlpA (BSU_31250): methyl-accepting chemotaxis protein
- mcpB (BSU_31260): methyl-accepting chemotaxis protein
- yvaQ (BSU_33690): membrane-bound chemotaxis receptor
- yvbX (BSU_34020): unknown [Function unknown]
- swrA (BSU_35230): swarming motility protein
- swrAA/2 (BSU_35239): swarming motility protein
- smiA (BSU_35319): adaptor protein for [[protein|FF15BE26BCC78EC1301C58A51AF0A519D7BE9ADC]]-mediated degradation of [[protein|5D479874B43F521DB52EDC2C27CDE4967F22DE47]] [Function unknown]
- fliT (BSU_35320): chaperone for [[protein|C6012DEA301DF5B2DDD7E673A736BD3E5163F209]] export
- fliS (BSU_35330): chaperone for [[protein|E0BB77C8F1220E931D16A1FA6B75AE8907C76FDB|flagellin]] export [Cell motility]
- fliD (BSU_35340): extracytoplasmic chaperone required for polymerization of [[protein|E0BB77C8F1220E931D16A1FA6B75AE8907C76FDB|flagellin]] [Cell motility]
- yvyC (BSU_35350): unknown [Cell motility]
- hag (BSU_35360): flagellin protein
- yviE (BSU_35390): unknown [Function unknown]
- flgL (BSU_35400): flagellar hook-filament junction proteins [Cell motility]
- flgK (BSU_35410): flagellar hook-filament junction proteins [Cell motility]
- yvyG (BSU_35420): flagellar filament assembly protein [Cell motility]
- flgM (BSU_35430): anti-[[protein|7024E4162A6D827069F882FDEACA696EBC05DD40]] [Transcription]
- yvyF (BSU_35440): unknown [Function unknown]
- lytC (BSU_35620): N-acetylmuramoyl-L-alanine amidase [Cell wall/membrane/envelope biogenesis]
- lytB (BSU_35630): modifier protein of major autolysin [[protein|6A21293823151C6980BF52B31A4B249A8440F2E1]] [Cell cycle control and cell division]
- lytA (BSU_35640): secretion of major autolysin [[protein|6A21293823151C6980BF52B31A4B249A8440F2E1]]
- lytD (BSU_35780): peptidoglycan N-acetylglucosaminidase [Carbohydrate transport and metabolism]
- pgdS (BSU_35860): gamma-DL-glutamyl hydrolase [Cell wall/membrane/envelope biogenesis]
- flhP (BSU_36390): flagellar hook-basal body rod protein [Cell motility]
- flhO (BSU_36400): flagellar basal-body rod protein [Cell motility]
- sboA (BSU_37350): subtilosin A
- epr (BSU_38400): minor extracellular serine protease
- yxkH (BSU_38800): unknown [Carbohydrate transport and metabolism]
- yxkC (BSU_38850): unknown
- yxjJ (BSU_38930): unknown

iModulon: SigD iModulon
Regulator: SigD
Category: Lifestyles
Overlap with the known regulon: precision 84%, recall 52%
